Organism: Homo sapiens
Source: Probes & Drugs

Targets (6):
- ALDH1A1 (aldehyde dehydrogenase 1 family member A1): biochemical pActivity 4.4
- HPGD (15-hydroxyprostaglandin dehydrogenase): biochemical pActivity 4.5
- HSD17B10 (hydroxysteroid 17-beta dehydrogenase 10): biochemical pActivity 4.6
- HTR1A (5-hydroxytryptamine receptor 1A): biochemical pActivity 5.12; cellular pActivity 5.12
- HTR2C (5-hydroxytryptamine receptor 2C): biochemical pActivity 5.6; cellular pActivity 5.6
- KDM4E (lysine demethylase 4E): biochemical pActivity 4.6

Compound: (E)-3,4,5-Trimethoxycinnamic acid
